Organism: Homo sapiens
Source: DSigDB
Evidence: approved drug, ChEMBL activity

Targets (7):
- CYP3A4 (cytochrome P450 family 3 subfamily A member 4)
- CYP1A2 (cytochrome P450 family 1 subfamily A member 2)
- CYP2D6 (cytochrome P450 family 2 subfamily D member 6 (gene/pseudogene))
- BRD2 (bromodomain containing 2)
- CYP2C19 (cytochrome P450 family 2 subfamily C member 19)
- PTGS1 (prostaglandin-endoperoxide synthase 1)
- CYP2C9 (cytochrome P450 family 2 subfamily C member 9)

Compound: acetaminophen
